Disease: spinocerebellar ataxia 28
Species: Homo sapiens
Database: Alliance of Genome Resources disease annotations
Description: An autosomal dominant cerebellar ataxia that is characterized by progressive ataxia, dysarthria, hyperreflexia, ophthalmoparesis, nystagmus and ptosis, and has material basis in mutation in the AFG3L2 gene.
Identifier: DOID:0050977
Synonyms: SCA28; spinocerebellar ataxia type 28
Parent terms: is a autosomal dominant cerebellar ataxia
Evidence codes: IAGP association of genotype and phenotype; IEA electronic annotation

Associated genes (1):
- AFG3L2 (AFG3 like matrix AAA peptidase subunit 2): implicated, IAGP PMID:20208537; IAGP PMID:20725928; IAGP PMID:26868664; 3 more | implicated via orthology, IEA based on AFG3 (Sce), Afg3l2 (Mmu), YTA12 (Sce)
